Organism: Nakaseomyces glabratus CBS 138
Source: Candida Genome Database phenotype annotations

Genes whose perturbation gives this phenotype (1):
- AP1: null, haploid, classical genetics PMID:17046176

Phenotype: resistance to chemicals: decreased (benomyl)
Parent terms: is a resistance to chemicals: decreased
